Organism: Homo sapiens
Source: MSigDB 2026.2.Hs, GO biological process

Members (10):
ATP7A, DBH, EDNRA, GATA3, INSM1, KL, RNF180, SULT1A3, SULT1A4, TH

Gene set: GOBP_NOREPINEPHRINE_METABOLIC_PROCESS
norepinephrine metabolic process
Exact source: GO:0042415
